Set: Human enterovirus 79 1D (VP1)
Species: Homo sapiens
Database: Enrichr library Virus-Host PPI P-HIPSTer 2020
Set type: human proteins that interact, or are predicted to interact, with a virus or viral protein
Resource: http://phipster.org/

Genes (44):
SUMO2, STAT3, VCAM1, FBLN7, CFH, CFHR1, CD55, ATM, SELP, STAT1, EP300, NPM1, CSNK2A1, CSNK2A2, BAG3, CTNNB1, SVEP1, FN1, CSMD1, CSMD2, LILRB1, EZR, CFHR5, SRPK2, VARS1,
YWHAH, CFHR2, SRC, CD8A, BRCA1, YWHAQ, YWHAG, YWHAZ, LILRB2, PFAS, YWHAE, GRB2, ICAM1, YWHAB, UBC, CFHR4, B2M, TP53, SFN
